Organism: Drosophila melanogaster
Source: Gene Ontology annotations
Aspect: cellular component
Evidence codes: IBA biological aspect of ancestor

Genes annotated directly (1):
- Atg14 (Autophagy-related 14): is active in, IBA

GO term: extrinsic component of phagophore assembly site membrane
The component of the phagophore assembly site membrane consisting of gene products and protein complexes that are loosely bound to one of its surfaces, but not integrated into the hydrophobic region.
Identifier: GO:0097632
Synonyms: extrinsic to phagophore assembly site membrane
Parent terms: is a extrinsic component of organelle membrane; part of phagophore assembly site membrane
